Organism: Homo sapiens
Source: Enrichr library Elsevier Pathway Collection
Set type: genes taking part in a curated pathway
Resource: http://www.transgene.ru/disease-pathways/

Genes (36):
- SRC (SRC proto-oncogene, non-receptor tyrosine kinase)
- MAP2K1 (mitogen-activated protein kinase kinase 1)
- PIK3CA (phosphatidylinositol-4,5-bisphosphate 3-kinase catalytic subunit alpha)
- KCNH2 (potassium voltage-gated channel subfamily H member 2)
- GRB2 (growth factor receptor bound protein 2)
- RAF1 (Raf-1 proto-oncogene, serine/threonine kinase)
- PKM (pyruvate kinase M1/2)
- HIF1A (hypoxia inducible factor 1 subunit alpha)
- PTK2 (protein tyrosine kinase 2)
- PRKCA (protein kinase C alpha)
- STAT1 (signal transducer and activator of transcription 1)
- ITPR1 (inositol 1,4,5-trisphosphate receptor type 1)
- THRB (thyroid hormone receptor beta)
- ABCB1 (ATP binding cassette subfamily B member 1)
- VAV1 (vav guanine nucleotide exchange factor 1)
- TP53 (tumor protein p53)
- AKT1 (AKT serine/threonine kinase 1)
- SLC9A1 (solute carrier family 9 member A1)
- MAPK3 (mitogen-activated protein kinase 3)
- MAP2K2 (mitogen-activated protein kinase kinase 2)
- ESR1 (estrogen receptor 1)
- FYN (FYN proto-oncogene, Src family tyrosine kinase)
- STIM1 (stromal interaction molecule 1)
- PIK3R1 (phosphoinositide-3-kinase regulatory subunit 1)
- TLN1 (talin 1)
- PXN (paxillin)
- VCL (vinculin)
- PDPK1 (3-phosphoinositide dependent protein kinase 1)
- MAPK1 (mitogen-activated protein kinase 1)
- CALR (calreticulin)
- RCAN2 (regulator of calcineurin 2)
- THRA (thyroid hormone receptor alpha)
- SLC2A1 (solute carrier family 2 member 1)
- PLCG1 (phospholipase C gamma 1)
- SOS1 (SOS Ras/Rac guanine nucleotide exchange factor 1)
- RAC1 (Rac family small GTPase 1)

Gene list: Thyroid Hormones Common non-Genomic Effects in Hyperthyroidism
